Gene set: TG(22:0/22:6(4Z,7Z,10Z,13Z,16Z,19Z)/22:5(7Z,10Z,13Z,16Z,19Z))
Species: Homo sapiens
Database: Harmonizome dataset HMDB Metabolites of Enzymes
Link: http://www.hmdb.ca/metabolites/HMDB46978
Set type: metabolite
Association: protein-metabolite associations by manual literature curation
Measurement: association by literature curation

Genes (34):
P4HB APOA4 PLB1 LIPG LIPE CPT1B CES1 LIPF PNLIPRP1 MOGAT1 MTTP MOGAT2 LPL APOA1 SLC27A1 APOB CD36 APOC3 PNLIP APOA5 CETP CPT1A CPT2 DGAT1 LIPA
PNPLA3 PNPLA4 PNLIPRP2 CEL DGAT2 APOE MOGAT3 LIPC MGLL
